GO term: negative regulation of erythrocyte apoptotic process
Species: Homo sapiens
Database: Gene Ontology annotations
Description: Any process that stops, prevents or reduces the frequency, rate or extent of erythrocyte apoptotic process.
Identifier: GO:1902251
Synonyms: down regulation of erythrocyte apoptotic process; down regulation of RBC apoptotic process; down regulation of red blood cell apoptotic process; down-regulation of erythrocyte apoptotic process; down-regulation of RBC apoptotic process; down-regulation of red blood cell apoptotic process
Parent terms: is a negative regulation of myeloid cell apoptotic process; is a regulation of erythrocyte apoptotic process
Regulates: negatively regulates erythrocyte apoptotic process
Aspect: biological process
Evidence codes: IDA direct assay

Genes annotated directly (1):
- EPO (erythropoietin): involved in, IDA PMID:14569084
